Organism: Mus musculus
Source: ChIP-Atlas target genes
Method: ChIP-seq peaks within 1 kb of the transcription start site, averaged over public experiments; at most 1,000 genes are listed

Genes ranked by mean peak score (1000):
Hbp1, Dnajb9, Mcm7, Ap4m1, Ccne2, Bcas3, Erlec1, Asb3, Nol8, Cenpp, Wdr48, Bnip3l, Yipf4, Exosc5, Bckdha, Yipf2, Timm29, Tbc1d17, Akt1s1, Nudt5, Cdc123, Tbc1d15, Rnf38, Tfap4, Mtmr14,
Txnip, Cnnm2, Junb, Ccdc28a, Asmt, Eif2ak3, Ric8a, Bet1l, Etv5, Wipi1, Taf4b, Crebl2, Tmem203, Ndor1, Polr3b, Syf2, Kiz, Mark2, Ift140, Cramp1, Cnnm3, Hexim2, Serinc1, Nr1d2, Ttc33,
Ypel5, Ppwd1, Cenpk, Usp2, Chst12, Ghitm, Rab5b, Txnl4b, Dhx38, Polr2a, Ccni, 2010109A12Rik, Rpf1, Scfd2, Nub1, Ccz1, Zbtb5, Ubald1, Ccng2, Abtb1, Tcp11l2, Snx29, Rhebl1, Slu7, Pierce2,
Ccpg1, Frat2, H2az2, Sart1, Oser1, Frat1, Tef, Zbtb10, Atg2a, Recql, Oasl1, Golt1b, Pim1, Tgoln2, Tgoln1, Rad21, Otud1, Ccndbp1, Tom1l2, Drc3, Tcte3, Dynlt2a2, Dynlt2a3, Ermardl1, Twnk,
Mrpl43, Supt4a, Pdpr, Max, Klhdc2, Atg7, Nrde2, Dhx40, Jtb, Septin7, Rmnd5a, Pot1a, C030006K11Rik, Klhl24, Nfat5, Mbtps1, Hinfp, Nr1h2, Pnkd, Aamp, Coq8a, Fbxo32, Ythdc1, Frg1, Plekhm3,
Gpr146, Zfp874b, Rbm48, Pex1, Lrp1, Cnot4, Wdr46, Pfdn6, Tmem101, Wdr81, Wdr45, Rpp14, Htd2, Ermardl2, Cox20, Clk1, Pi4k2a, Adipor2, Atg12, Ap3s1, Rplp0, Ciao3, Kmt2c, Stk11, Ctdsp2,
Ermard, Tmbim6, Eaf2, Pef1, Unc50, Coa5, Vps26b, Ncapd3, Tprg1l, Gpn3, Fam216a, Tcf4, Ankrd11, Zfp212, Uqcc3, Setx, Slc39a3, Pcmtd2, Atg101, Ilf3, Fam53c, Dcaf11, Pcx, Ifi204, Wipi2,
Ndufb3, Hycc2, Tbc1d23, Pik3c3, Rnf44, Tnrc18, Acvr2b, Kdm4d, Cwc15, Btbd8, Zfp33b, Nbr1, Brca1, Pou2f1, Osbpl2, Harbi1, Atg13, Derl3, Narf, Fbxo8, Cep44, Abca1, Mnt, Ing4, Tyw2,
Supt7l, Slc4a1ap, Herpud2, Crbn, Sharpin, Maf1, Ddx46, H1f10, Chmp1b, Lin52, Aldh6a1, Riok2, Ndufv1, Selenok, Ubxn1, Vkorc1, Rnf123, Ube2f, Klf9, Nop14, Grk4, Cfap20, Gpr180, Ubxn6, Hdgfl2,
Gpr19, Trib1, Gid4, Bod1l, Golga5, Dmac2, Garre1, Cdadc1, Nr4a2, Prpf18, Srebf1, Supv3l1, Prkdc, Mcm4, Fam32a, Dhx37, Bsdc1, Cmss1, Cdc45, Hnrnpul1, Cenpu, Pan3, Txn2, Hltf, Sugp1,
Mau2, Scrn3, Cirsr, Fra10ac1, Slc25a28, Map9, Mrpl21, Ighmbp2, Slc25a26, Serinc3, Jmy, Bahcc1, Hibadh, Cnot10, Akr1b1, Mob2, Letm2, Oga, Fbxl3, Gtpbp3, Kmt5b, Abhd4, Prcc, Tmem127, Ciao1,
Auh, Cfh, Cald1, Rita1, Ddx54, Wbp2, Tsc1, Fbxo25, Mtor, Hif1an, Gss, Rras, Sf3b2, Pnrc1, Zer1, Akap10, Xpo7, Nsmce4a, Prr13, Eif2b2, Sqstm1, Dusp6, Slc25a11, Rnf167, Chchd5,
Urm1, Ciart, Tbc1d22a, Ercc3, D2hgdh, Pnpla7, Mrpl41, Slc25a45, Mief1, Rps14, Ddx10, Smndc1, Rnf26, Gtf2f1, Ralbp1, Gga1, Zfp740, Ccnd3, Map4k1, Eif3k, Tubgcp6, Rcc1l, Dmxl1, Zfp607b, Gm527,
Adh5, Usp19, Cep120, Ubald2, Rsf1, Aamdc, Ing3, Pigf, Cript, Lrrc51, Pip4p1, Sirt1, Pdk2, Gabpa, Atp5pf, Srrm2, Smc3, Hspa4l, Tbx3, Nmt1, Pex19, Trim23, Trappc13, Shld3, Cpsf1,
Nme1, Msl3, Ero1b, Fancd2, Emc3, Zfp119a, Zswim4, Lztfl1, Tspyl1, Eipr1, Elac2, N4bp1, Rbl2, Hexim1, Rps6ka5, Jund, Atf6, Kti12, Ypel2, Ankrd13c, Trp53inp1, N4bp2l2, Igbp1, Slc39a7, Rxrb,
Ddx5, Cep95, Iba57, Lrig3, Spty2d1, Gtpbp1, Zfp672, Sh3bp5l, Ostc, Phlpp1, Zscan25, Rnh1, Ubl7, Tbc1d31, Dusp4, Imp3, Kdsr, Snrnp200, 1810024B03Rik, Gle1, Vps51, Tfpt, Prpf31, Epc2, Mbnl2,
Wbp11, BC049715, Nek2, Pxk, Dnajc30, Bud23, Gar1, Sfxn3, Exoc1, Cbll1, Cdkn2d, Mafk, Cstf2t, Golph3l, Tax1bp1, Parn, Rad51ap1, Ferry3, Ezh1, Wasf2, Dusp10, C87436, 1700056E22Rik, Ltv1, Dars2,
Rpl27, Grn, Mtpap, Mef2d, Leng8, Riok3, Nedd8, Gmpr2, Rspry1, Rpl41, Psme3ip1, Serpinb9, Kat6b, Tfb2m, Cnst, Mxd4, Cox8a, Ttc27, Fdxr, Appl2, Wrap53, Trp53, Exd1, Chp1, Slc38a10,
Zfyve1, Lmbr1l, Ccdc9, Cetn3, Timm21, Fbxo15, Katnb1, Nemp1, Sft2d3, Zfp959, Cntrl, Mrpl34, Spout1, Prkab2, Ptcd2, Mrps27, Ramac, Mmut, Cenpq, Arih2, Pole3, Exoc4, 4933430I17Rik, Taf1c, Ccdc117,
Epb41l1, Dhx8, Cic, Rnaseh2a, Naca, Ubr5, Ctdp1, Slc38a2, Pank1, Eif3e, Psmd3, Brk1, Zfp101, Wdr73, Tnrc6b, Gm6712, Tmem259, Cnot11, Kif20a, Brd8, Mmp13, Ltn1, Serpinb6a, Ripk1, Atf7,
Hnrnph1, Fyco1, Ubb, Tbkbp1, Dffb, Cep104, Mrtfb, Zpr1, Ubxn7, Mtg1, Tsc22d4, Uba5, Acad11, Tnpo3, Gcc1, Manf, Echdc3, AW146154, Ankrd40, Zfp113, Polr2j, Kif22, Zfp945, Sars1, Rab40c,
Pcnt, Mrpl17, Kdm4b, Tbck, Maml3, Aimp1, Otud5, Trmt112, Prdx5, Zfp511, Tubgcp2, Tpp2, Kyat1, Get4, Tmem33, Nvl, Bet1, Ndufs8, Ung, Fzd7, Virma, Nol12, Cenpf, Cdk14, Znrd2,
Tyw5, Maip1, Gtf2h3, Eif2b1, Ago3, Nup93, Insr, Gins4, Osbpl9, Rnf20, Actr6, Rps21, Rbm42, Tmem71, Rbm33, Sass6, Ccdc91, Slc7a5, Vps13b, Gas1, Ints1, Slc17a4, Pik3r2, Ikbkg, G6pdx,
Ypel3, Atp6v0e, Rgp1, Gba2, Zfp949, Mff, Uhrf2, Stx5a, Ibtk, Hjurp, A730008H23Rik, Mfap3, Fam114a2, Pla2g6, Slc35b1, Zc3h13, Wdtc1, Tmem59, Tceanc2, Rpa2, Utp25, Mst1, Ift46, H3f3b, Pabpn1,
Rpl3, Klf10, Slc5a6, Atraid, Rad18, Wbp1, Ergic3, Cdk19, 6430550D23Rik, Cdk2ap2, Mettl17, Dpp7, Borcs6, Umps, Ankrd37, Birc5, Zbtb3, Rb1cc1, Sugp2, Armc6, G2e3, Rbfox2, Klhl15, Etaa1, Mettl13,
Rer1, Morn1, Yipf5, Rnf5, Stk11ip, Amz2, Srp19, Septin11, Bach1, Utp18, Mbtd1, Ube4a, Chkb, Ndufb5, Mrpl47, Slc6a9, Wdr25, Wars1, Tent2, Slc15a4, Siah1a, Fmn1, Ubr4, Trub2, Rps27rt,
Rab13, Ifi211, Eps8, Ank3, Rexo4, Ppat, Paics, Mdm2, Wdpcp, Nek7, Mdh1, Dusp23, Sirt6, Mrpl44, Mmachc, Crebzf, Ccdc163, Ankrd24, Ankmy1, Pate1, Bax, Rbbp5, Mvk, Mmab, Ccdc66,
Mars1, Fam98b, Trap1, Usp49, Srek1ip1, Rrp12, Lsg1, Cwc27, Ap3s2, Zfp91, Lpxn, Dhx33, Bag6, Zfp143, Zcchc7, Wdr62, Cep72, Noazfp, Rnf13, Man1b1, Cdkn2aip, Wasf1, Cdk11b, Cdc40, G3bp1,
Ddx24, Timm10, Gabpb1, Kdm6a, Xndc1, Rnf121, Bbs2, Oxr1, Slc12a6, Pde12, Fosb, Serp1, Eif2a, Rnf7, Mea1, Mapk3, Klhdc3, Inpp5k, Ap1g1, Ahcyl1, Ppp1r13l, Polr1g, Fam53a, Brd3, Pcf11,
Mrpl45, Impact, Sap18b, Sap18, Wdr18, Slc25a27, Gtf2h4, Cyp39a1, Mrpl1, Kdm2b, Rnf185, H2bc14, Crebrf, Nolc1, Zfp473, Vrk3, Tas1r1, Ppox, Nol9, Med24, Ndc80, Stil, Pde4a, Bbc3, Os9,
Ltbp1, Zfp1006, Vgll4, Mettl14, Opa1, Calr3, Wee1, Pigq, Dhx35, Taf9, Rad17, Dhdds, Ak6, Psen1, Pan2, Lyrm2, Ablim1, Lmnb1, Cycs, Rcc2, Nup54, Hspbp1, Tbp, Sugct, Mplkip,
Ctsd, Ppil3, Nif3l1, Abhd8, Zfand2a, Tbcel, Ssu72, Sspn, Gpkow, Ect2, Sec62, Brpf1, Zfp668, Zfp646, Tnfaip1, Pih1d2, Nkapd1, Insig1, Ift20, Fmo4, Zmym6, Slc25a53, Trmt10a, Pdss1, Mttp,
Hagh, Fahd1, Arhgap11a, Akr1b10, Tex54, Zfpl1, Wdfy4, Rnaseh2b, Ptbp3, Mrpl39, Fbxl20, Cr1l, Cdca5, Acbd5, Xpa, Ctnnbl1, Clptm1l, Aspscr1, Tbcd, Selenoo, H2bc12, H2ac12, Esco2, Becn1, Nip7,
Kmt2a, Cog8, Bcl2l11, Itgb3bp, Efcab7, Mfap1b, Klf7, Rptor, Fcho2, Fbxw8, Eral1, Zbtb40, Tbc1d13, Nat10, Bcl7b, Klhl33, Bcl6, Alkbh8, Wdr4, Sprtn, Nme6, Fmr1, Exoc8, Dus2, Ddx28,
Taf8, Rpl31, Ogt, Mis18bp1, H2bc6, Ddost, Zfp282, Irf2, Grk6, Ccnt1, Pcbp2, Homer1, H3c6, Clptm1, Cenpa, Macrod1, Xpnpep3, St13, Rab3gap2, Omd, Zfand6, Samm50, Brap, Acad10, Wdhd1,
Skic3, Socs4, Arsk, Slc35f5, Cdc34, Scnm1, Npat, Mrps15, Mgst2, Meaf6, Lysmd1, Eif3h, Dek, Atm, Akap9, Hint3, Ddx56, Zcwpw1, Rasgef1b, Pip5k1a, Ndrg1, Mepce, Ccdc57, Abhd17a, Pnisr,
Fdxacb1, Cdk7, Cfap68, Susd6, Rbm39, Dgat1, Taf1, Mthfs, H3c3, H2bc3, Atosa, Eif1ad, Banf1, BC003965, Wdfy2, Smarcal1, H2-T24, Eef1ece2, Eef1akmt4, Aurkaip1, Atp5mc2, Alg3, Slc49a4, Mrps31, Slc33a1,
Rab33b, Pik3r4, 1110002E22Rik, Trp53rkb, Slc2a9, Rad50, Hspa14, Cdnf, Ube2j2, Nudt13, Ints2, Htra2, Fxr2, Dut, Resf1, Mtus1, Ruvbl1, Mtf2, C1d, Sf3a3, Gsto1, Ercc6, Zc3h8, Lef1, Usp20,
Psmd4, Gpr137b, BC005624, Anapc5, Yipf3, Spice1, Rbx1, Polr1c, Pes1, Mpv17, Heca, Entpd6, Dusp1, Dnajc11, Cops8, Tmco6, Tbk1, Rabif, Ifnar1, Exosc4, Bmal1, Sgms1, Ndufs7, Lzts2, Ints12,
Gstcd, Casp2, Aacs, Stag2, Flad1, Bbx, Uqcrh, Rnmt, Ptbp2, Lrrc41, Herpud1, Mims1, Trappc2b, Vps41, Polr1f, Tuft1, Setd3, Plcl1, Pex3, Maf, Hk2, Daxx, Ccnk, Atg14, Atf2

Factor: Foxk1 (forkhead box K1)
